POU6F2
Homo sapiens, miEAA, miRTarBase mature

microRNAs (11):
hsa-miR-6124 hsa-miR-548t-3p hsa-miR-3148 hsa-miR-335-5p hsa-miR-548ap-3p hsa-miR-505-5p hsa-miR-3120-3p hsa-miR-3978 hsa-miR-7850-5p hsa-miR-545-3p hsa-miR-548aa
